microRNA set: Transcriptional Regulation by E2F6
Species: Homo sapiens
Database: miEAA, miRPathDB Reactome mature

microRNAs (18):
hsa-miR-200c-3p, hsa-let-7e-5p, hsa-miR-4515, hsa-miR-34a-5p, hsa-miR-3942-5p, hsa-miR-21-5p, hsa-miR-484, hsa-miR-30d-5p, hsa-miR-323a-3p, hsa-miR-30b-5p, hsa-miR-548as-3p, hsa-miR-24-3p, hsa-miR-487b-3p, hsa-miR-30e-5p, hsa-miR-4703-5p, hsa-miR-200b-3p, hsa-miR-193b-3p, hsa-miR-30c-5p
